negative regulation of cytokine production (GO:0001818)
Rattus norvegicus, miEAA, GO Annotations indirect mature

microRNAs (4):
- rno-miR-9a-5p
- rno-miR-150-5p
- rno-miR-146a-5p
- rno-miR-27a-5p
